Disease: Lymphoma, Follicular, Grade 2
Species: Homo sapiens
Database: DisGeNET, curated associations
UMLS: C1956132
Class: Neoplastic Process

Associated genes (15):
- BCL2 (BCL2 apoptosis regulator): score 0.31; CTD; 2 papers
- ATP6V1B2 (ATPase H+ transporting V1 subunit B2): score 0.30; CTD; 1 papers
- ATP6AP1 (ATPase H+ transporting accessory protein 1): score 0.30; CTD; 1 papers
- CREBBP (CREB binding lysine acetyltransferase): score 0.30; CTD; 1 papers
- EBF1 (EBF transcription factor 1): score 0.30; CTD; 1 papers
- EZH2 (enhancer of zeste 2 polycomb repressive complex 2 subunit): score 0.30; CTD; 1 papers
- KDSR (3-ketodihydrosphingosine reductase): score 0.30; CTD; 1 papers
- IFNA2 (interferon alpha 2): score 0.30; CTD; 1 papers
- MTHFR (methylenetetrahydrofolate reductase): score 0.30; CTD; 1 papers
- MTR (5-methyltetrahydrofolate-homocysteine methyltransferase): score 0.30; CTD; 1 papers
- MYD88 (MYD88 innate immune signal transduction adaptor): score 0.30; CTD; 1 papers
- TNFAIP3 (TNF alpha induced protein 3): score 0.30; CTD; 1 papers
- TYMS (thymidylate synthetase): score 0.30; CTD; 1 papers
- KMT2D (lysine methyltransferase 2D): score 0.30; CTD; 1 papers
- RRAGC (Ras related GTP binding C): score 0.30; CTD; 1 papers
